Organism: Rattus norvegicus
Source: Alliance of Genome Resources disease annotations
Evidence codes: IEA electronic annotation

Associated genes (1):
- Dnaaf6 (dynein axonemal assembly factor 6): implicated via orthology, IEA based on DNAAF6 (Hsa)

Disease: primary ciliary dyskinesia 36
A primary ciliary dyskinesia characterized by absence of outer dynein arms, defects in inner dynein arms, chronic airway disease and recurrent sinopulmonary infections, male infertility, and laterality defects in about half of patients that has material basis in hemizygous mutation in the PIH1D3 gene on chromosome Xq22.3.
Identifier: DOID:0111850
Synonyms: CILD36; DNAAF6-RELATED CONDITION; primary ciliary dyskinesia 36, with or without situs inversus; X-linked primary ciliary dyskinesia 36
Parent terms: is a primary ciliary dyskinesia
